Organism: Homo sapiens
Source: ChEA3 tissue library, cervix
Content: genes co-expressed with the factor in samples of this tissue

Co-expressed genes (300):
IGLV9-49, IGKV3-15, IGLV3-1, ACKR1, IGKV3D-20, AC233755.1, IGLV3-25, NTRK2, FCGBP, IGKV5-2, AC141272.1, IGKV2D-40, IGHV1OR15-1, RP11-294C11.4, AC233755.2, IGHJ5, IGHV1-2, IGHV3-53, IGLV2-11, CHST1, IGKV2-26, IGKV1D-17, NEK4P1, IGLV3-27, TRBV7-6,
IGHJ4, IGHV3-19, IGLV2-5, IGHV3-7, IGHV3-11, PPP1R16B, IGLC1, IGHV1OR15-9, IGHV1-18, IGHV4-61, RP11-400G3.5, TRAV21, IGHV3OR16-12, IGHV3-33, B4GALNT3, IGHA2, TRAJ19, CH17-212P11.4, IGHV3-60, IGHV1-45, IGHV3-62, ALOX15, GSTA1, IGLV1-47, IGHV1-12,
IGHV1-24, IGHV3-15, TRBV18, IGHG3, IGLC2, IGHV5-51, IGHA1, RP11-326K13.2, TRBJ1-4, IGHV3-63, KRT15, VTCN1, IGHV4-34, IGLL5, IGHV4-39, TRAV1-2, IGHV3-49, SALL4P2, RP11-812E19.9, NCR3, GBP6, IGHJ3, CD7, IGLV1-44, IGLV7-43,
TKTL1, IGLV3-21, RP11-120K18.3, IGHV1OR15-2, ADH7, ZAP70, RP11-1166P10.8, TNFRSF4, IGHV7-81, IGHJ3P, MUC5AC, IGKV3-20, IGHV6-1, IGLV3-19, U82695.5, SPOCK2, IGHV3-13, IFNL4P1, TRBJ1-5, TMPRSS11A, CD5, AQP1, IGHV2-5, IGHV1-17, IGLV4-69,
IGLV2-14, DUOX1, IGHV1-58, IGHG1, TRAJ38, TRAV9-2, TRAJ13, IGHV3-48, TRPV4, IGKV2-28, KRT31, IGKV1-8, IGHJ2P, IGLV3-22, IGHV3OR16-13, IGLV1-40, BPIFB1, CEACAM21, TRBJ1-6, IGHV3-23, IGKV2D-29, IGHV4-59, GIMAP3P, IGKV1-5, RP11-294C11.2,
IGKV1-33, GAPDHP54, PTGDS, GFRA2, IGKV2-40, IGKV2D-24, STAB1, KRT75, AKR1E2, GPR15, AC090955.5, IGLJ3, HBA2, IGHV4-28, IGKV1-27, MTND5P5, RP11-398A8.1, AC136616.2, IGKV1-12, IGHV1-46, IGLV4-60, CX3CL1, IGHV7-34-1, LCN1P1, TRBV5-1,
ESAM, GIMAP1-GIMAP5, IGHV7-56, TRBV6-1, IGHV3OR16-8, RP11-1094M14.8, CASZ1, FAM30B, IGKV3-11, FUT3, IGHV3-66, YWHAQP9, ABCA13, PIGR, RP11-185O21.1, DTX2P1, IGHV3-38, WDR87, ADAMTS9, TNFRSF18, VWA1, PLLP, RP11-503I22.2, TRBJ1-2, PPEF2,
ZBTB7C, HMGN1P36, IGKV2-29, IGHV3-73, RP11-293F5.8, IGLV1-36, IGHG2, IGHV3-35, CD79A, RP11-514P8.6, IGLV3-29, IGHJ1, RASGRP2, IGHV3OR15-7, SDK1, IGLV2-23, H3C12, IGHV4-55, GRAP2, SIT1, DTX2, HLA-E, PCP4L1, HBA1, IGKV6D-21,
IGHV1-3, RP11-231C18.3, EBF4, ACVRL1, XAGE1A, CLDN4, LCN6, H3C11, PLVAP, RP11-215H18.5, TRBV3-1, IGKV1-16, PKP1, IGKV2-24, WDFY4, CD3E, CERS3, DOC2B, NRSN1, AL513122.2, HCG4P5, NOTCH3, HEYL, IGHV1-69-2, IGHV1-14,
ROBO4, TRAJ12, CTD-2275D10.2, IGFBP5, EPHB3, TRBV4-1, RP11-43D4.2, RP11-368J22.2, QRSL1P1, TGM3, TRAV26-2, SLC17A9, VWF, DUOXA1, KLK13, IGLV1-51, IGHJ2, HS3ST4, COL18A1, H4C13, RAPGEF5, IGLV2-8, AC004951.5, TRBV6-5, TRBV19,
HOXB8, TNXB, IGHV3-74, UPK3BL1, IGKV3D-15, LSP1, IGKV1D-39, IGHV3OR16-6, C11orf96, DMRT2, CALB2, ACSS1, DMP1, SPINT1, MEI1, TRAJ52, HINT2P1, AQP7P1, TRAJ42, NOTCH1, LIMD2, IGHV1OR16-1, C2CD4B, RP11-731D1.3, ITGA7,
TRAV14DV4, TRAJ7, TRAJ6, EPO, SIGLEC1, IGHV3-21, PTP4A3, C1QC, KRT6B, TRBV15, IGHV3-30, NFATC1, CD93, IGLVI-70, ATP5MC2P3, ECSCR, STK40, CD6, IGKV3-7, ZNF750, PLA2G4F, TRAJ29, TRAJ14, TRAJ36, BPIFA1

Transcription factor: IRX6 (iroquois homeobox 6)
